Cell type: thymic interlobular fibroblast, thymus
Species: Homo sapiens
Database: Human Reference Atlas ASCT+B tables
Located in: connective tissue
Organ: thymus
References: https://doi.org/10.1126/science.aay3224

Gene markers (10):
MGP, FN1, LUM, OGN, FBN1, COL3A1, COL1A2, COL14A1, COL1A1, IGFBP6
